Organism: Homo sapiens
Source: Enrichr library BioPlanet 2019
Set type: genes taking part in a curated pathway
Resource: https://tripod.nih.gov/bioplanet/

Genes (26):
BORCS8-MEF2B CALM1 CALM2 CALM3 CAMK1 CAMK1G CAMK2A CAMK2B CAMK2D CAMK2G CAMK4 CAMKK1 CAMKK2 ESRRA HDAC5 MEF2A MEF2C MEF2D PPARA PPARGC1A PPP3CA PPP3CB PPP3CC SLC2A14 SLC2A4
YWHAH

Set: PGC-1a regulation
